Organism: Mus musculus
Source: singleCellBase
Tissue: Breast

Markers, PMID 30042390 (5):
- Gpc3 (glypican 3)
- Id3 (inhibitor of DNA binding 3)
- Krt6 (keratin 6)
- Sox10 (SRY (sex determining region Y)-box 10)
- Thy1 (thymus cell antigen 1, theta)

Markers, PMID 31308046 (3):
Prom1 Mki67 Setd4

Cell type: Cancer stem cells, Breast
Papers: Targeting stromal remodeling and cancer stem cell plasticity overcomes chemoresistance in triple negative breast cancer | SET Domain-Containing Protein 4 Epigenetically Controls Breast Cancer Stem Cell Quiescence
